Gene list: Deafness
Species: Homo sapiens
Database: Enrichr library DisGeNET
Set type: genes associated with a disease
Resource: https://www.disgenet.org

Genes (272):
ABCA12, ABCB6, ABCD1, ACSL4, ACVR1, AHSG, AIFM1, AK2, AKT1, ALOX12B, ALOXE3, AMMECR1, AP1S1, ARID1A, ARID1B, ARID2, ARSB, ARSL, ASPA, ATP8B1, BCOR, BCS1L, BDNF, BPNT2, BRAF,
BSND, BTD, BTK, CABP2, CACNA1D, CDC45, CDH23, CDKL5, CEACAM16, CERS3, CERT1, CHD4, CHD7, CHST14, CHST3, CLCN7, CLDN14, COCH, COL10A1, COL1A1, COL1A2, COL2A1, COL4A3, COL4A4, COL4A6,
COLEC10, COLEC11, COQ7, CREBBP, CTSA, DACT1, DDX11, DHCR7, EBP, EDN3, EDNRB, ELMOD3, EP300, ERCC2, ERCC3, ERCC4, ERCC5, ESPN, EXOSC8, EYA1, EYA4, FANCA, FANCC, FANCD2, FANCE,
FGF3, FGFR2, FGFR3, FIG4, FLCN, FLNA, FMR1, FOXC1, FOXG1, FUCA1, G6PC3, GAA, GABBR2, GALC, GALNS, GATA3, GBA1, GCH1, GDF3, GDF6, GIPC3, GJB2, GJB3, GJB6, GLB1,
GNAS, GNS, GPC3, GPC4, GRXCR1, GUSB, HARS1, HCCS, HGSNAT, IDS, IDUA, ITGB6, ITM2B, JAG1, KARS1, KAT6B, KCNE5, KCNQ4, KDM6A, KMT2D, KRAS, KYNU, L2HGDH, LETM1, LIG4,
LMNB2, LRP4, MANBA, MARS2, MASP1, MBTPS2, MCTP2, MECP2, MED12, MEOX1, MGP, MITF, MORC2, MSRB3, MT-ATP8, MT-TL1, MYCN, MYH3, MYH9, NAA10, NAGA, NAGLU, NALCN, NDRG1, NELFA,
NFIX, NIPAL4, NLRP3, NOTCH2, NR4A2, NSD2, NSUN2, NTNG1, NUS1, NXN, OFD1, OPA1, ORC1, OTOF, OTOG, OTOGL, OTUD6B, P2RX2, PAX3, PCDH15, PCLO, PDE4D, PEPD, PEX13, PIEZO1,
PIGA, PIGL, PIK3CA, PITX2, PJVK, PLA2G6, PLOD3, PMP22, PNPLA1, PNPT1, POLA1, POLD1, PORCN, POU4F3, PPP1R15B, PQBP1, PRDM5, PRKAR1A, PRPS1, PTEN, PTH1R, PTPN11, PTPRQ, PYCR2, RAI1,
RECQL4, RFT1, RMND1, ROR2, RPL11, RRM2B, RUNX2, SALL1, SALL4, SC5D, SDHB, SDHC, SDHD, SEMA3E, SERAC1, SF3B4, SGSH, SH3TC2, SIN3A, SIX1, SIX5, SLC12A7, SLC26A2, SLC26A5, SLC29A3,
SLC33A1, SLC4A11, SMAD4, SMARCA4, SMARCB1, SMARCE1, SNX10, SOST, SOX10, SOX11, SOX2, SOX9, SRP72, STAMBP, STXBP1, SUMF1, TALDO1, TBC1D24, TBX15, TBX22, TCF12, TCIRG1, TELO2, TGFB1, TGM1,
THRB, TINF2, TK2, TMIE, TMPRSS3, TMTC2, TNC, TNFRSF11A, TNFRSF11B, TNFSF11, TP63, TTR, TWIST1, TWIST2, TWNK, VPS11, WAC, WFS1, WHRN, ZBTB20, ZIC1, ZNF469
